Gene set: regulation of cytoskeleton organization (GO:0051493)
Species: Caenorhabditis elegans
Database: WormEnrichr library Coexpression Predicted GO Biological Process 2018
Set type: genes predicted for the term from their co-expression with genes already linked to it

Genes (200):
dsh-1, nhr-3, unc-53, cwn-2, egl-27, deb-1, fmi-1, aqp-2, crb-1, vab-1, elks-1, daf-19, apl-1, sdn-1, vab-10, plx-2, sma-9, tnt-3, unc-51, vab-3, lin-17, exc-7, epi-1, cnt-2, ceh-20,
gck-4, cst-2, peb-1, atgp-1, sup-12, sem-4, hmr-1, alg-1, uig-1, set-30, jmjd-3.1, egl-19, ceh-48, dpy-23, pry-1, pkn-1, cdh-3, mig-10, zoo-1, zfp-1, cwn-1, sma-1, lin-59, unc-83, pat-4,
coh-1, rho-1, pdi-2, cdh-4, lam-1, gpb-1, eps-8, plx-1, daf-3, bicd-1, par-1, unc-73, tub-2, rhgf-2, kal-1, let-2, klc-2, src-1, zfh-2, mel-11, nsy-1, ptp-3, sax-3, rgl-1, egl-30,
ajm-1, tsp-14, sam-10, hlh-30, col-76, ark-1, mig-15, pros-1, shn-1, sdpn-1, snf-1, ced-11, syg-2, frm-3, nab-1, ftt-2, gei-4, mab-20, tln-1, unc-44, unc-112, rrc-1, ikb-1, jph-1, ten-1,
dpy-17, pha-4, hbl-1, twk-11, gap-2, cst-1, F26A10.2, hda-4, nhr-25, stn-1, pac-1, slo-1, rin-1, sup-26, csk-1, ebax-1, ceh-6, cbp-1, gid-2, apb-1, syg-1, egl-44, F47G4.4, madd-2, col-99,
efn-2, rpm-1, sor-1, unc-34, unc-115, lrch-1, dgn-1, sqt-3, kpc-1, sec-16A.2, frm-2, set-16, pmk-3, ptrn-1, unc-5, spc-1, tol-1, exc-5, acy-1, col-121, unc-70, dys-1, blmp-1, ddr-1, aex-3,
afd-1, unc-6, acy-3, lam-2, dep-1, grdn-1, unc-97, hst-3.2, hlb-1, efn-4, myrf-2, magi-1, vav-1, unc-84, chd-3, ttx-1, cam-1, R09E10.5, C17H11.6, F14B4.1, atf-2, jac-1, clec-78, ldb-1, dlg-1,
cfi-1, F43B10.1, nsy-4, mig-6, gldi-7, hsp-3, toca-1, kin-20, Y67D8C.9, apa-2, syd-1, zag-1, dpy-27, egl-46, syd-2, dpy-22, asd-2, smp-1, ccep-290, unc-33, B0198.3, lgl-1, sup-37, let-526, aat-3
